Organism: Schizosaccharomyces pombe
Source: Gene Ontology annotations
Aspect: molecular function
Evidence codes: IBA biological aspect of ancestor; IEA electronic annotation

Genes annotated directly (1):
- erg10: enables, IEA; IBA

GO term: acetyl-CoA C-acetyltransferase activity
Catalysis of the reaction: 2 acetyl-CoA = CoA + acetoacetyl-CoA.
Identifier: GO:0003985
Parent terms: is a acetyl-CoA C-acyltransferase activity; is a C-acetyltransferase activity
